HSF4 (heat shock transcription factor 4)
Homo sapiens, ChEA3, GTEx co-expression library

Content: the 300 genes whose expression follows the factor's most closely across GTEx samples

Co-expressed genes (300):
SLC25A27 MIB2 ZNF133 RIC3 MZF1 ANKS3 POGZ ZNF692 SNRNP70 ING5 MATCAP1 DTX3 MTERF2 TUBGCP6 TTC28-AS1 DPH7 NEURL4 NPDC1 ZNF875 AMT ZNF248 NEIL1 ZNF76 L3MBTL1 CTBP1
NME3 ZNF780B KAT2A PNISR UCKL1 SH2B1 RING1 SAFB2 TSC2 CCNL2 DPH1 QTRT1 URGCP AFG3L1P EXD3 TMEM120B NSUN5P1 WBP1 PTOV1 EME2 ZNF540 LUC7L ZNF767P INTS11 SLC2A11
CROCCP3 ZNF83 GGT7 RBM10 FASTK BRF1 GNB3 NOL3 FCSK ATG4B ZNF605 PPP1R3E AGAP6 LUC7L3 MELTF-AS1 COG7 MRNIP ZNF517 CIRBP ARMCX4 AAAS NPIPA1 ZNF334 NISCH GTF3C5
MAMDC4 ATN1 TNRC6A ZNF493 PNPLA7 PPP1R37 DMAP1 WDR6 SYNE4 P4HTM ABCC10 SUPT7L RXRB NTN5 PRMT7 SEC31B PIDD1 PAN2 OSGEP RHOT2 PRPF39 ZNF862 EOLA1-DT LINC01089 TPCN1
CDRT4 WDR59 ZNF638 VAMP7 MAPK8IP3 AKAP8L TBC1D17 PHC1 RGS11 EOLA2-DT PAK2 FBRSL1 TSC1 USP20 RTEL1 ERCC3 NPRL2 CDK5RAP3 FHIP2B RABL6 RSAD1 ZNF793 GPRASP1 IRGQ MTA1
HDAC6 ZNF37BP SNHG19 TMEM8B PLXNA3 ABCC8 AKT2 ZNF135 ANKZF1 GRM6 ZNF302 IDUA CROCC DRC4 THOC1 PAXIP1-DT ZNF444 ZNF251 ZNF512B PDCD10 GFOD3P CXXC1 EIF2B5 ACTR3 TRIM52
GSTM2 RBM4B ZNF418 HID1 DHPS SNX6 HECTD4 ULK1 PLA2G4B PICK1 CDK10 TMEM175 KLF3-AS1 MKRN7P CAPRIN2 LZTR1 AP1G2 CUL7 NOXA1 ZSCAN26 TRO ZSCAN30 ZBED8 SLC27A1 NDUFA6-DT
STX16 ACAP3 PPIP5K1 SMPD4 CELF6 FAM219B RAD51-AS1 USP21 KHDC4 LENG8 FLCN ZNF211 GPR148 DDX51 SRSF5 RBM6 ACTR2 ARFGAP1 CDC42 ZNF10 TMEM25 ZNF436-AS1 PTPN23 RFNG ZNF74
RTL5 MCF2L POU6F1 C10orf95-AS1 ZNF528 ZRANB2 CRELD1 DOP1A RAD52 MICAL3 TMEM129 SGSM3 DICER1-AS1 TTC3 FLYWCH1 ZNF514 CENPT PEX6 DDX56 BBS1 TIA1 LRRC14 DCAF8 MTERF4 TLE5
PRRT2 ZFP2 LINC00665 TTC14 ASIC3 RUSC1 CELSR3 M6PR MAN2C1 E4F1 RNF212 PSME3 SS18L1 TBC1D24 UNC79 MADD GPS1 ARPC2 DDX17 PRR36 SH3GLB2 SPOUT1 AHI1 TLE2 IFT172
MARCHF9 NUMA1 SPG7 RAB5C MEG3 PER3 MIR3936HG CPSF7 FGF17 MXD4 ZNF140 INTS3 C1orf35 RAB26 ZSCAN18 ZDHHC11B PARP6 NINL PHF2 ENDOV FBXO44 UBLCP1 DFFB TRIM45 BEGAIN
NICN1 PRKRIP1 TNFRSF25 WFIKKN1 RBM5 NPEPL1 P3H3 SUN1 KSR2 ZNF37A LRP2BP ACTR1B PILRB ZGLP1 CBFA2T2 ZNF419 AHSA2P KLHL22 EXOC7 QSOX2 ZNF814 HINFP PKD1 UBN2 KLC2
